# NR2F2_MCF-7_hg19_1 (part 1 of 2)

Organism: Homo sapiens
Source: Harmonizome dataset ENCODE Transcription Factor Binding Site Profiles
Set type: transcription factor binding site profile
Association: gene-transcription factor binding site profile associations by binding of transcription factor near transcription start site of gene in cell line
Measurement: transcription factor DNA-binding by ChIP-seq

Genes (4546):
REEP4, TMEM242, AKIRIN1, CCNA2, NAA15, UCKL1, SLC19A2, C5, SMAD6, NMNAT3, LINC00862, TGIF2-RAB5IF, LINC02908, PHF13, ZNF284, ZDHHC7, C1GALT1, TRPC3, IVNS1ABP, STX16, RDX, POLR3B, NT5DC1, SMIM12, BSG,
ZNF410, ETV4, BHLHE40, HHIPL1, ITSN2, GDI2, MLYCD, DNAJC7, RASGRF1, ZNF181, CYBA, P4HA2, DDX59, HOMEZ, TUBG2, CD7, KLF3, TMEM259, MAP2K1, ABCD4, TRAF5, ZFAND4, HSDL1, CLN6, LOC100499489,
B3GNT3, ZFP91-CNTF, MBLAC1, LARGE2, COXFA4, CDK11B, TLK2, EXD1, RPL7A, DUSP12, MIR570, SNRK, ZFP1, EDN3, CFAP418, DENND2D, RNF19A, LASP1, HSPBAP1, TXNDC11, RPRD1B, RPS8, TIFA, SH3YL1, SHLD2,
LRPPRC, QTGAL, UBE2J1, ETFA, PIGW, PATJ, FASTKD3, ZFAS1, DDX31, SURF1, GALNT7, PRLR, UPF3A, ULK2, BAZ1B, KEAP1, SERPINA3, PRKRIP1, RHCG, MBD4, BCAS1, WFIKKN1, ARHGAP45, ANKRD2, DDHD1,
PGLS, GNG10, LEPR, ZC3H11A, DEDD, PTGFRN, RANBP9, GFI1B, CCDC66, H1-4, AGFG2, RPS27A, HNRNPDL, NCOA2, TMEM229A, LINC00222, PYDC2, ATP1B1, NOP14-AS1, BMPR1A, ITPK1, SLC39A6, TMEM185B, IWS1, FOXO3,
CD63, MIEN1, GBF1, LOC652276, SNORA17A, PIWIL1, GAPVD1, SLC5A6, AGPAT3, DRC10, LOC155060, PIK3C2G, INPP1, SOCS4, RPL37, CNBP, CASD1, NAPG, FCHO2, NDUFS2, SNORA26, GPSM2, RAD52, FBP1, MLX,
PTPRE, EID2, SH3RF1, SLC5A11, H2BC5, PIGY, SDHB, INTS6, PSMD2, MMAB, SNORD46, GOLGA1, CCL15, CXADR, MTCL1, FBXO5, PLA2G4F, MCEE, STMN3, HERC1, FAM222A, GMFB, KMT5A, MOGAT3, SPTLC2,
RNF103, SSH1, CACNA1H, UCP2, TASOR2, MAFK, GABRR3, TUBGCP4, KCNK5, LOC100505795, IDH3A, GXYLT1, KCTD15, HINT1, TFPI, LOC100287632, SCGB2B3P, EPCIP-AS1, ZNF219, TPBG, ICE1, SLC27A4, PRICKLE1, LRG1, SULT2B1,
PIM3, CGAS, SLEAR, CLMB, USP43, HIVEP1, MTERF4, KMO, CLBA1, ABCB8, POFUT2, MVK, PIERCE1, AUH, DNAJC13, SACK1H, RPS9, STEAP3, INTS5, LEPROT, ZNF641, TMEM134, CHD1L, AMZ2P1, MIR638,
AP5M1, MBD2, GID8, ZWILCH, FANCA, ACADM, TMEM198, ELMOD3, SMIM19, GYPC, ODR4, LINC00313, GSG1, AGAP2, BRPF3, EEA1, ADAMTS12, TAF9, DPH5, ZSCAN29, MED8, MROH7-TTC4, MIR365B, HIBADH, TRMT61B,
KLHL41, LOC100132781, U2AF2, LRRC61, CALU, POGK, SLC2A10, MIR7-3HG, EIF4H, TP53I11, SYPL1, PSMG1, MYL12A, HTR5A, PHLDA3, ZNF827, RBM39, TTC3, MCF2L2, TRAM2, ZFP36L1, AFG3L2, COG5, CTF1, H4C16,
ZNF280D, TAF2, CEACAM19, NECTIN4, LOC283332, KMT5C, ARMC2, KDM4B, AKR7A2, VPS37C, PARD3B, ZNF69, SMARCA4, SMIM8, PRICKLE4, KCNK1, ZIC2, SLC44A1, PLAC8, WDR45B, MMP15, PAK4, PGCKA1, MBTD1, PABPC4L,
MDC1, MRPL11, AARS1, ACTN1, MRPL48, SPG7, ALDH5A1, STX18, OVOL1, MIR149, SIX5, LOH12CR2, FAM89B, PRMT7, COQ5, GSTP1, DTD1, DIABLO, VEGFA, SFT2D3, ACADVL, FBXO4, MFAP4, PRPS1, IL13RA1,
TRIM23, BDP1, LOC100287036, ZBTB1, PPP1R14D, SRI, EIF4A1, RPP25L, KLHL28, MCF2L-AS1, TYSND1, EGR1, TSPAN5, PYCARD, GET4, UCA1, OTULIN, GTF3C4, MPHOSPH8, ZNHIT2, PLD1, HBP1, DNAJC2, SNX29, VMAC,
PLEKHN1, P2RX6, MAFG-AS1, DNER, PACSIN3, LOC100506746, DHFR, MYORG, SNORA11B, CUEDC1, DDX3X, CIBAR1-DT, DUSP28, EIF1AD, ARL2, DNAJA1, GNS, KLHL20, SIKE1, TBCD, H3-3A, RNF216P1, RPL10, RNF144A, PACRGL,
PLEKHF2, TRMT44, BLOC1S5-TXNDC5, PLD6, ITGA3, DNAJA2, TRIM47, KDELR1, PEX2, CORO7, ACSL5, OSGIN1, TEX22, DNM1, METTL23, IFT122, REV3L, TENT2, RBM4B, PPP4R1, LARP1, GSTA7P, DUSP16, P2RY11, NPDC1,
LSM7, BLOC1S1, LOC154449, PPP1R27, MRPL58, ARSD, DRAP1, EIF2AK1, POLE3, CYP4V2, TUBA1C, PNLIPRP1, LOC100133286, GRB7, EPB41L5, PLIN5, NDUFB7, CDPF1, MIR425, JARID2, CRB3, MED12L, USP34, DSP, KLC1,
C1QTNF6, HTRA2, DBT, ANP32B, TSGA10, DHCR24, CFAP46, PTOV1, FSTL3, PIKFYVE, IRS1, NOG, MAP3K1, MFSD8, CLU, PICALM, CEP131, WNT3, BRI3, SHB, WNT1, BASP1, SRXN1, RDH16, MAEA,
CFAP61, ANTKMT, TRAPPC1, TMEM192, COX8A, IFRD1, CTSA, PMF1-BGLAP, ZNF669, ZNF70, ATG9B, RPL32, LPAR2, IFT43, CEP97, LPXN, MIR3622A, OSBPL2, LMBR1, MRPS27, C18ORF21, MIR3622B, PKD2L2, UNC45A, SLC13A2,
RHOBTB2, UAP1, PSEN2, CISH, NEBL, SIRT4, USP54, DUSP1, PLEKHD1, CLDN7, MLXIPL, DOK7, PDF, EFCAB13, SLC25A16, SMG7, TMA16, HERC6, ZXDC, CCNG1, MIR933, VOPP1, SPTSSA, SLC16A6, PPID,
BAZ1A, HOMER2, SIVA1, USF2, TBL3, PRKAR2A, MMRN2, TPD52, SOS2, KNOP1, BANF1, GSE1, NFXL1, SFXN5, PYGB, CIB2, RHOB, NLRX1, MIR4729, ANXA11, NQO1, TRAM1, RPL41, PITPNC1, JRK,
MIR4666A, INTS4, BCL9L, GABPB1, CDC42BPB, TXN, ZNF485, MRPS2, H2BC8, FOXK1, KAZALD1, SNRPA, C11orf24, CDK5, ABL1, BRCA1, CLK1, PET117, ZNRF1, AKNA, INTS7, UTS2B, ANKRD9, TSR1, CD46,
RNF26, RANBP1, FAM110C, E2F6, PURB, HNRNPK, GNL3, CHKA, WDR13, GCN1, PATZ1, MANEA, DCAF12, MN1, DMBT1, ZGPAT, TRIB1, EDEM2, OPLAH, DRC3, KLF12, NRIP1, NEMP2, LSM11, NUCB2,
FLJ42393, CCDC50, CCDC120, ZNF746, HSD17B4, CMPK1, AKIRIN2, MAB21L4, HIF1AN, PDIA2, VPS28, RHBDF1, COA8, IL17RB, ATP5MC3, PTK6, MKKS, LNP1, CAPRIN2, ADSL, DMRT2, ACSS1, ADIRF, LOC100505782, IPPK,
DSCAM-AS1, TMEM101, CEP95, SIN3A, LOC100133315, MECOM, HS6ST2, SLC34A3, PAXX, PXN, REPIN1, NINJ1, FILIP1L, CAMLG, ABHD12, GABPB2, ATOSA, CALM1, SNORD49A, TRIM67, ELF4, MIS12, CIAO1, TGS1, FBH1,
CMYA5, TNFRSF18, SNAPC5, NDUFA2, ZYX, MRNIP, TRIM56, ZMYM2, TTK, DNAJC9-AS1, VSIG10, USP39, PNN, RNU11, DNAJC15, SLC35D1, RABGEF1, CENPH, MBL2, SHPRH, NEO1, UBE2M, LINC00469, FAHD2A, SNX6,
UBA52, RASSF7, MIR3936HG, SRD5A3, LOC100505666, U2SURP, RNU4ATAC, HSP90AB1, AP5Z1, MIR639, EVI2A, PDLIM2, TATDN1, ATP8B1, MIR4756, WASHC5, AZI2, ATP5ME, ZNF165, ZBED3, PEX16, CYB561, TXLNA, AGBL5, INTS1,
TM7SF3, CHCHD10, GCH1, USP49, LOC286190, MTMR4, RSBN1L, CPLANE1, SP5, AHI1, MAGI1, ZNF302, PRMT1, MMAA, KREMEN2, CEP89, TIPARP-AS1, GADD45B, SLC25A23, LOC100287042, ZNF703, RTKN, F2, PRPF40B, ELOVL7,
PKP3, CXXC5, C17orf58, RTBDN, SLC25A1, MIR1293, PRRT4, ESR1, KCNK2, BSDC1, USP48, TMEM179B, H2BC21, DNAH3, RPL4, SCARA5, MRPL20, PSAP, ACY1, ACTR6, PPP1R15B, FBXL6, SVIL, SMARCA1, IQCN,
NUDT3, ATF2, ATXN7L3, CNOT9, ING5, LCLAT1, NR0B2, DLX4, RNASE4, ATG2B, C6orf120, NOL4L, COX5A, ATP5MF-PTCD1, MAN2A1, POR, IBTK, COX6C, RPS6KA1, RAD23B, DNAAF6, NUDT9, FMO9P, MIR4795, PHTF1,
CPPED1, SOD2, PTMA, SENP1, UTP25, TRIM41, PRUNE2, RREB1, GPR87, CARMIL1, TAF1B, ZNF436-AS1, TESK1, KCNMB1, TBL1X, ADAMTS4, TBC1D5, H2BC4, LINS1, HPN, YPEL3, ACTB, HIGD1A, GABPB1-IT1, NDUFV3,
MIR1224, TAOK3, FXYD3, WDR12, QSOX2, RPL27, MARCHF10, OGFR, SUPT3H, NFKBID, LOC81691, DDX11L2, SNORD36B, GATA3, OGDH, RAD17, THOC6, ATXN2, LOC148709, HCN2, MSMO1, PCBD2, L3HYPDH, SNCG, TSPAN15,
PIP5K1A, DNMT3A, RPL18, ARAP2, ANXA3, BTC, KCNC4, UBE2Q2P1, ARHGEF11, MIR24-2, CIMAP1B, RIN1, MOB3C, ALKBH2, ANXA5, ALDOC, EIF4G1, FFAR2, SMG9, TYMP, NAPEPLD, ERCC3, CLPSL1, SPATA2, SREBF2,
SEMA3C, UBP1, CCPG1, RAD9A, HIVEP2, IGF1R, LOC100507501, LOC283922, THEM4, NUP210, FOXA1, AP3S2, MBOAT7, LDLRAD1, CYP4F8, FAR1, FREY1, PDGFA, NCOA6, TYW5, JAGN1, PTBP3, TNKS2, NXPH4, FBXO6,
GREB1, MTG2, CDK17, ZFP64, MIR4479, WDHD1, TOB2, SYNGR3, FECH, SGPP1, SNORD77, MIEF1, MRPS25, CEPT1, NCLN, CLASP1, PADI3, SNORD49B, RBM38, OTX1, TMEM143, PSMB10, FBXL18, TMEM184A, PALS1,
STARD7, ZFP14, MIR378D2, FKBP4, SWI5, SNRPF, PPM1B, STAP2, PASK, RCN2, ANKRD11, CEACAM22P, CFAP69, YJU2B, CDKN2AIP, SLC7A6OS, SSNA1, MACROD1, IST1, DEF8, ZMAT1, ACVR1, ATIC, CREBZF, SNX14,
LOC100507217, ARCN1, VWA2, CLSTN1, DRAM1, COQ6, IL11RA, MRPL24, FBXL16, ZNF281, FOXN2, FAM120B, CLIP1, UBE2S, TBC1D22A, ZNF506, EED, CCNP, PPIA, MIR324, NUDT8, PREB, NRBP1, EVPL, MRPL23-AS1,
RAPGEF5, CIRBP, IL10RA, IQSEC2, FASTKD1, EDN2, TLE6, ITPR2, SMG7-AS1, DUSP11, ZC3HAV1, PLEKHA3, SNORA17B, SNORD12C, IGFBP4, PLXNB2, VPS37D, TSLIG2, LAMB2, ARHGAP27, COP1, WNT9A, CARS2, ZBTB7A, PCYT2,
SMAD2, NUTF2, ZNF114, EIF2D, ACP3, TAF4, YEATS2, PCK2, ZNRF2P1, ADGRG1, ARID1A, FSCN2, MIR1287, VPS29, CCDC57, GALNT12, SPATS2, DBNDD1, ZNF83, SNORD38B, NCBP3, FA2H, ATP9A, UGT2B15, PRRG4,
PTPMT1, ERCC5, GRHL1, RPS10P7, MYC, ITFG2, NEURL4, LIPT1, SH2B2, ZNF808, TRIM25, MTIF2, SNHG7, SEC24C, DIAPH1, AP1G2, TTC21A, ALDH3A1, KIF13B, ROGDI, CTU2, PRPF4, LRRC26, PLA2G4B, TLE5,
DENND3, BAD, SLC25A13, SLC25A6, KYAT1, CCNI2, SRGAP1, TMEM38A, TIMELESS, TIMMDC1, ARRDC4, FUCA2, URGCP-MRPS24, COX20, VTA1, RRBP1, SNORD43, MUC20, NEDD4, CRTC3, MALAT1, TRPS1, RNF139, PTP4A2, TMEM170A,
CITED4, ZNF785, MYL6B, IGSF3, RNF31, KCNK6, HP1BP3, BRWD1-AS1, FNIP1, SLC9A2, CATSPER3, GRINA, FDX2, H2BC15, IMPA2, RBM7, SNORD74, DUSP22, GLDN, ZNF740, FLVCR2, COG2, CYB5A, DNAJC9, MOB2,
BMPR2, FBLN1, NAAA, LPCAT3, CELF1, STX3, PHKB, KCTD3, TNNT2, TMEM39A, GNG5, GBA1, AFG3L1P, PIGP, CELSR2, NKPD1, STRADA, CISD2, ITGA6, DUSP3, ECSIT, SLC27A3, TBP, H3P6, POLR1G,
NKAIN3, ARL3, CSRP2, COQ10A, PPIL6, MTTP, SSR4P1, PDE8A, PRSS23, PRRT3, SYDE2, ABCA5, LOC100507373, CACFD1, ODF2, ZBTB35, YEATS4, MIR211, PMF1, ALDH3A2, OSMR, CENPT, SDHC, IDNK, ATP5MJ,
FBXL19-AS1, MIR326, LOC730668, NRP1, LOC90246, TIMM29, USB1, ARL2-SNX15, NAT8B, SLED1, DALRD3, RNF208, FAABTP, PRKAR1A, MARVELD3, DERL2, DYNC1I1, TMED10, TRIM37, PCBP2, C11ORF48, SPHK1, CCDC146, NDUFC2, SLC25A4,
H3C8, CASP9, ANKRD10, CREB3L2, STC2, CD302, TRPM4, ACTG1, BPIFB1, KLHDC2, MXD3, APPL1, ZNF621, CHERP, LINC00052, MIR4449, MED26, ZNF341, XKR7, SEMA4C, RCOR1, ADGRE5, MAD2L1, HRCT1, NOA1,
TST, LDAF1, CCDC77, MIR4519, LSS, RBKS, RERE, AHNAK, TNFAIP8, MYBL1, MIR548H2, KIF1C, MIR4708, CA14, ACTMAP, PPP3CB, ZNF592, GGA1, ZFYVE16, CERS1, MPHOSPH10, CREBRF, GPR157, SQSTM1, KRT19,
PRKCD, CDC42EP4, RYBP, NXNL2, ARFRP1, ESYT2, PSMG2, ACBD5, AP5S1, TMPRSS13, DNAJB14, GIGYF2, SYF2, CERCAM, CISD3, LY6E-DT, TNFRSF10B, KCNG3, TIAL1, GCOM1, SAPCD2, PABPN1, ZBTB20, CDC50B, DEPDC1B,
RASSF3, PUS10, TTC33, SPPL3, ATP8A1, CRADD, CHPF, LBX2, IMMT, SIAH2, FRA10AC1, SNHG8, MIR4505, FEM1B, PDCL, TCHHL1, TOM1L2, SPPL2B, LOC339807, MTHFR, METTL26, MIR210HG, C8orf76, SUMF2, FAM168B,
SMARCA5, LMNB1, PRRC1, SINHCAF, SHISA2, MTMR3, SETD5, SYT7, SLC35B2, ARID2, GSTA4, GTPBP8, ERBIN, CDK5RAP1, TSPAN14, PMPCB, EEF1B2, ETHE1, NTSR2, DNAL1, PLXDC1, GANAB, ZBTB4, ATF1, SIGLECL1,
KCTD11, WNT6, BASP1-AS1, LCMT1, NDUFS4, WBP4, HOXA5, RIMOC1, ERMP1, ZNF430, MBNL1, CLIC3, GPC1, IFT140, APBB1IP, ACP1, SPINT2, SLC4A1AP, TNRC18, LPIN1, AADAT, CHML, MIR23AHG, EPG5, IDH2,
ARG1, FOXJ3, JUP, SFN, HOXB1, CHCHD4, MISO1, RALBP1, XKRX, STX16-NPEPL1, TRRAP, PLXNA1, FAM43A, ARFGAP1, MVP, PLSCR1, SERTAD1, RAB35, UBFD1, TMEM68, XRN2, FNBP4, CNTROB, TTC19, RNF146,
SCMH1, HSDL2, MYBL2, TOMM70, XTBD1, MAP3K14, TBL1XR1, SOCS2, PRDM10, TYW2, FZD5, FASN, AAAS, UBB, RESF1, CRISP3, METTL9, EFL1, MLLT11, PPFIA3, RNF224, TBC1D30, CCDC148, MAFG, CXorf58,
SNHG28, COMMD7, AKAP1, SGMS2, ASPH, ITGB5, FKTN, METTL21A, MOGAT1, SNX25, OSR2, SMYD5, ATP6V1D, CASKIN2, SPI1, FOSL1, GUSB, ANXA2, TRIP10, RBM15, ZFP36L2, FUOM, CDCA7L, HYCC2, MIR550B1,
NBN, PEMT, HDDC2, CAP2, MLLT6, RNF168, CDKN2A, BRWD1, PACRG, ABCA2, MARF1, PLEC, TTC39B, HLA-DRB6, DIDO1, HSPA9, CFAP74, CCDC92, TOX4, SLC25A15, ATR, KCNS3, SNHG29, METTL13, TP53I3,
AGPAT2, ANKMY2, MRPL12, NEURL2, GAS5, USP38, PWWP2B, EDN1, LINC02897, ZNF346, MINDY1, LOC374443, HMBOX1, MYPN, IFITM10, RNF128, TECPR1, ZDHHC3, SLC9D1, C3orf80, ALKBH1, ATAD2, FLJ13224, PLPP4, BDKRB2,
MTMR9, LOC100129534, COL7A1, HMGA1P7, GFER, MAN1A1, GTSF1L, LOC100128361, F2RL1, ZBED1, CNNM3, DNPEP, PHF12, NPLOC4, GNAI2, PTPN23, ZBTB37, POLRMT, ZNF212, DNAJB1, SLC25A26, KCTD2, UBE2D3, DTX3L, KCNN4,
PJA2, CEP15, SBK3, HMOX2, SAMD10, MRPS10, GOLPH3, LYPD1, TRAPPC14, MIEF2, RIN2, EPHB3, RILP, PLCG1, MATK, TMEM33, PLIN1, TEFM, PLGRKT, IDH1, BRWD3, GUCA2A, NUP54, RHOC, SIRT2,
ABHD2, TPK1, SLC35C1, ACBD4, HEXB, TSNAXIP1, PLA2G6, DHRS3, B4GALT3, NCBP2, IQCH, CCDC186, NARF, NOTCH1, WDR35, MESP1, BPIFB2, ALG12, PER1, PEX7, PRKAR1B, KIF3C, PTGR2, SLC10A3, RPIA,
FNBP1L, SLC20A1, BABAM2, NACA4P, CPS1, CCDC85C, SBNO2, SLX9, NR6A1, UFSP1, GPR135, SERBP1, SLC25A28, MYO5A, KSR1, RBM4, CA2, WDR11, SETD3, ASB1, CSNK1D, PNISR, COA1, KRT5, ABHD14B,
LOC284837, SEMA3E, MRPL41, ST3GAL5, NMRAL1, PLIN3, GPD1L, MAN2C1, MIR92B, NOM1, DTD2, REPS1, COX14, CORO7-PAM16, MXRA5, SRSF6, ASB6, RPL3, CLCF1, CIAO2A, SRPK2, ZNF225, HDLBP, ANOS1, C8orf82,
GPRC5C, SCO1, LPP, CASTOR1, SYNGR4, MIR4674, LINC00189, IER5, GADL1, RAET1K, SLC25A24, WHAMM, CYB5B, CASP7, BPNT2, TMEM120A, CFLAR, MAIP1, PABPC1L, MS4A7, ICAM1, PRR7, ARL6IP6, ANKRD39, NUMBL,
INHA, ZCCHC4, RIPK2, RAB11FIP2, CDKN2D, BAHCC1, RPL34, CTBP1, ZFAT, LONRF2, CCDC40, ZNF595, TANK, NUDT15, THRB, CIZ1, PHF14, ASPHD1, MINDY3, UBE2R2, MYL6, DDA1, CDHR2, TMEM170B, MIR4472-2,
ATP5MF, EHBP1L1, WDR18, PARP9, CUL1, ZNF696, GBE1, WDR82, TRAF4, TFAP2A, PIM2, PCNX4, SPSB2, PEX3, CYP51A1, MAP7, ZNF433, ACTR2, WDR89, ELP6, RPS19, COQ3, ZBTB10, MATCAP2, TRIM6,
SYTL5, C9orf85, CAMTA2, SURF2, TTI1, SCAMP1, MNX1, PGM1, IGSF23, ECH1, MIR4638, CLYBL, KLHL12, JAKMIP1, KDSR, KLK13, FGF3, ABCA12, NEFH, E2F3, KPNB1, EPRS1, ARNT, FKBP2, LDLRAP1,
HINT3, COMMD3-BMI1, MIR3687-1, NR1D1, ZNF552, TDRD7, UNC13D, CD160, ENOPH1, HES4, VAMP8, ELP2, BNIP1, MIR3197, GADD45A, LOC646862, TMEM9B, CYP4F3, SEC24B-AS1, PPM1H, MFAP3L, CD274, F11R, CCDC24, MIR141,
ZBTB25, PPP3CC, BRAF, TSC22D4, STAT2, PRIM1, CLTA, NPHP4, ZBTB45, DCAF10, EEF1G, POLD4, INCA1, LINC00511, NUCB1, CRKL, COX18, ZFP62, MSX1, MIR618, RAB7A, L2HGDH, ZNF467, TSPYL5, ANKUB1,
MCM3AP-AS1, INF2, YAE1, PMS2P1, CAPN8, DAPK2, PCCA, TNPO1, SLC16A1, TSSC4, PRNP, ARL6IP5, SAT2, LTBR, LDHAL6A, ACOX1, REEP3, CHST11, GALK1, CHAC2, FADS3, CES4A, SHCBP1L, MYO19, GPR160,
NRDE2, VPS54, ADRA1B, MAP3K5, MDM2, DYSF, NINL, METTL27, NCOA5, FBXO36, KMT5B, ZNF324, AKAP11, CBLC, PGAP1, GALNT10, SPAG9, ABHD14A, ATRN, MTVR2, CYP4F11, FSD1L, SNORD126, BEND3, MCF2L,
SNED1, AKAP8L, SLC66A1, SLC49A4, SETX, SDE2, TULP2, SNHG4, COL18A1, ZNF326, IL15RA, SEMA3B, NIPAL1, LANCL1, ABHD17C, SLC30A6, GTF3A, DOP1B, NFE2, KAT6A, RGS9, LDLR, FGFBP2, CSNK1G2, RIT1,
H2AC20, ZNF562, CD151, P2RY2, KLF16, PCNA-AS1, EIF3A, RPH3AL, PRKCI, PI4KA, PLA2G2E, CRIP2, CCDC43, PAEP, PHC3, HPCAL1, RAB11B, PLK3, HBEGF, NR2C1, TBC1D4, SND1, SFXN4, UTP18, MYL12B,
COMMD3, LOC100288846, WDR7, H2BC10, ACP4, NIPSNAP1, PXMP2, RETSAT, THAP10, PPP2R5B, SPMIP6, LOC286059, LARS1, SULT2A1, HSPA4L, MRPS11, MAML3, TMEM132A, ADCK1, OTUD7B, LOC100507557, TIMM13, TRAPPC13, BICDL2, INSR,
SDC4, NOXA1, FOXN4, MRPL34, APOLD1, SCAF8, UCK2, RANBP10, STING1, PIGO, CCND1, MAP3K9, USP37, YJU2, MLF2, PEX11B, CYP1B1, CNEP1R1, APOOL, CARNMT1, SLC47A1, PLOD2, LINC00112, STOML2, LPIN3,
FBXO9, RASAL1, SLC46A2, OSGIN2, FRS3, ZNF3, IRX2-DT, FBXL12, ENDOG, TPD52L1, NOP53, PLA2G15, IRF2BPL, NACC2, PHLDA1, BCL3, UBR1, MAPK6, POLE, CGN, PKM, ICOSLG, ARHGEF6, MEPCE, MTMR1,
SNORA50C, ZNF101, HSPE1, CUL4A, CHKB-CPT1B, DNPH1, RNF185, ZSWIM3, GADD45G, RCC1L, NDUFC1, RBM8A, KLF10, RFESD, MIR27A, TPR, RPL13, ZDHHC5, PRKCE, SALL4, MAT2B, UBAP1, PPL, HCG25, LOC440600,
SLC25A34, ADGRF4, UIMC1, S100A14, SHPK, MYO18A, FAM174C, GDF1, ASB13, POLR2B, JMJD6, SDCBP, CBX4, KLRF2, IDE, TMEM44, ITFG1, AP1G1, MCM4, SPINT1, EPS8L2, HUS1, SUPT20H, GPR108, UGDH,
NELFCD, SYT8, NRG2, BCAT2, MIR1251, CIRBP-AS1, YIF1B, SCLY, KCTD5, LDHA, FAM161B, ATP6V0D1, HADHA, IER3, TNRC6A, SPRED2, C5AR2, ZG16, APOBEC3H, NUDT19, ATG10, SGCA, SMAD3, DHRS11, SERPINI1,
HPS4, SOX13, LINC00309, PRDM10-DT, LINC01588, PHB2, BRI3BP, TAF6L, RABGAP1L, SUSD6, SEC62, SAMD1, LHX2, PPP6R1, PDZD2, ENPP1, TTC39A, MB, SGMS1, CLHC1, MCRIP1, LY6D, ZNF18, NAPA, TPRN,
NFKBIB, LYSMD1, TRIM45, TTF2, NDUFB3, SYT12, SEPTIN1, MAT1A, LINC03033, TBC1D7, PDCD5, LOC100289361, DNAAF11, ST8SIA1, KMT2A, SPMIP10, PDSS1, SEC61A2, TNS3, TNFSF15, JDP2, ORAI2, KIAA0040, LOC100630923, MPRIP,
KLF6, LNPEP, SENP6, DPY19L4, LINC01011, NADK2, EHD2, CMTR1, IFNGR1, ZSWIM7, SLC35G1, DLG4, FAM217B, CCNK, KRT24, EIF3G, PHF11, VWA3B, ISYNA1, ERC1, TRIM29, DNAAF5, AXDND1, PDE12, DYNLT4,
UBTD2, KANSL1L, GORASP1, MIR26B, GCC2, SNORD124, LMBRD1, MAP1LC3B, ZHX2, HSPA5, HSPD1, ZNF141, BAG1, MED22, PLK2, GALNT2, CSNK1A1, AURKA, HSPA12B, MOGS, NUP42, MIR126, KBTBD2, TLN1, ASF1B,
KLHL5, MIR2110, TEX2, SLC25A10, MIR3654, YTHDF1, AHDC1, ADAT3, RIOK3, MIR3193, LRRC24, RUNX1T1, C9orf152, DENND6A, BAP1, TOGARAM1, CLTB, SSTR2, DENND4B, BAG5, ST20-AS1, FASTKD4, TES, ZNF487, PRP4K,
GUCD1, SKIL, STT3B, H1-10-AS1, TRIQK, CPT1A, FAM20B, SNORD76, WWOX, NKD2, CDK11A, SPATA33, TPD52L2, TARS3, ZBTB43, CARF, POLR1D, KIF16B, STX6, SPTBN4, CLSPN, NF2, HLA-H, USP12, CIRSR,
SLC22A5, MRFAP1L1, MIR200C, DARS1, ZNF503-AS2, MIR124-3, CFAP45, PIEZO1, ITPRIP, SDHD, DNAJC27-AS1, DNAJC11, GDPD3, STOML1, COX7A2, CDS2, TAX1BP1, GDAP1L1, LOC200772, ARPP19, STS, ARL6IP1, CDHR1, GLI3, TDRD3,
PDZK1, CDH1, NUCKS1, SEC23A, TLCD2, ZNF689, FOSL2, MIR4492, DUSP10, DRG2, RAB2B, TENT5A, PRPF40A, GCFC2, SLC12A5, ARHGEF19, GM2A, GPCPD1, IKZF2, ANKRA2, CLDN23, RGS16, LAD1, EIF2S1, SLCO4A1,
KLF7, LOC100379224, UBE2D2, PA2G4, PYCR1, TMEM248, GYG2, PTPRH, LIN7A, AP1B1, TFF1, MON1A, MIR3131, TIMM50, CYSRT1, MPC1, SDCBP2, IL17D, PRUNE1, SHC1, MAP2K7, NAA30, RBM6, ZNF44, SCGB1D2,
TEN1, MCM7, LMX1B, ZFP2, HMGB2, PPP1R35, CCDC174, OBSL1, APRT, ZNF449, PSME3, KLHL24, HCG4, BBOF1, F7, CLSTN2, SNAI1, MIR196B, MTRR, USP31, ADAR, GIPR, PTPN12, SHFL, SPACA6,
NMD3, MIR3134, KLC4, PDCD1, EXD2, HDAC11, EIF4B, MRPL3, ADAMTS18, MIR3141, SBSPON, IRF9, BCCIP, LINC00574, CYB5R4, FAM13B, TADA1, SNORA24, CHD9, ABCC4, OLA1, ARHGDIA, COA5, MICOS10-NBL1, C4orf46,
MAPKAPK3, SNORD75, GARS1, DRG1, ZNF787, INTS9, EHD4, BCL2L1, FAM193B, PAXBP1, EML3, ZSWIM1, RUSC2, PUS7, SMIM29, DOC2GP, CSRP1, RNU12, LGALS3, CLPSL2, CDC26, ZNF629, RBM42, SLC33A2, SLAIN2,
EEIG2, CAPRIN1, GCGR, INA, LINC01547, N4BP2L1, GMDS, SLC9A8, SLC50A1, LRRD1, AP4E1, MELTF, STK11IP, CCDC51, RGPD5, ZBTB26, TMEM161B, KDELR2, RGPD8, DERL1, RNF121, LOC100128288, EPHA1, LATS2, ANAPC15,
RTN4RL1, EMC8, LOC100128398, NEURL1B, SLC35A2, CLN8, TBC1D8B, RELT, RAB24, EMP2, FOXH1, GPD2, CLDN24, DDX5, GSTK1, LAMTOR2, ZFPM1, HDAC10, RPL23, MAL2, STRADB, ARF6, EHMT1, MIR759, RANGAP1
